# tooth agenesis

Organism: Homo sapiens
Source: Harmonizome dataset DISEASES Text-mining Gene-Disease Association Evidence Scores
Set type: disease
Association: gene-disease associations from automated text-mining of biomedical literature
Measurement: association by text-mining

A tooth disease characterized by failure to develop on or more missing teeth. (Human Disease Ontology, DOID_0050591)

Genes (88):
PAX9 MSX1 AXIN2 WNT10A EDARADD TGFA BMP4 IRF6 THSD7B EDA MNX1 ZNF22 LHX6 MMP20 PITX2 DPF3 DSPP ANKS6 MSX2 OSR2 TMEM54 MSRB3 CHDH ENAM WNT11
DLX1 DLX5 MMP25 AMELX LHX8 GLI3 TUFT1 WNT8A FGF3 FGFR1 HOXB2 KLK4 KCNJ2 TBX22 IGF2BP1 WNT6 WNT9B RAD51B NRXN3 DLX4 FDPS TRPV3 SPRY4 SHH EVC2
MIB2 DLX3 DVL2 COL1A1 FGF20 SPRY2 WNT3 PLD2 COL1A2 CLCN7 DHH WNT10B TGFB3 IKBKG HMX1 PRDM16 CDKN2D DKK1 CACNA1C SPRY1 REXO1L1P FGF10 KRT17 SRSF2 CLCN5
KCNJ1 ADAMTS4 AMELY FOXC1 GART MAP2K1 FGFR2 MUTYH AMBP SRSF1 GLI2 WNT3A WNT5A
